Organism: Mus musculus
Source: MSigDB 2026.2.Mm, Mammalian Phenotype Ontology

Members (41):
Abhd15, Abhd5, Angptl4, Apol6, Azgp1, Bscl2, C1qtnf2, C2cd5, Cav1, Ccdc80, Cebpb, Cers6, Cidea, Cidec, Col18a1, Ctf1, Ecscr, Edn2, Eprs1, Fabp4, Fam13a, Fgf21, G0s2, Hcar1, Irs1,
Lgals12, Lipe, Mgll, Mpg, Pde3b, Plaat3, Plin1, Plin3, Plin5, Pnpla2, Ptpn11, Rasgrf1, Selenov, Sertad2, Sik2, Thra

Set: MP_ABNORMAL_LIPOLYSIS
anomaly in the process of the hydrolysis of fat into free fatty acids
Exact source: MP:0008032
